Disease: Generalized Epilepsy with Febrile Seizures Plus
Species: Homo sapiens
Database: DisGeNET, all sources
UMLS: C3502809
Class: Disease or Syndrome

Score 0.3 or more (9):
SCN1B SCN1A GABRG2 SCN2A GABRD SCN9A ADGRV1 STX1B HCN1

Score below 0.1, mostly text-mined (4):
ADRA1D, PRRT2, KCNA1, KCNQ3
